# transcription by RNA polymerase III

Organism: Homo sapiens
Source: Gene Ontology annotations
Aspect: biological process
Evidence codes: IBA biological aspect of ancestor; IC inferred by curator; IDA direct assay; IEA electronic annotation; IMP mutant phenotype; TAS traceable author statement

The synthesis of RNA from a DNA template by RNA polymerase III, originating at an RNAP III promoter.

Genes annotated directly (32):
- BRF1 (BRF1 general transcription factor IIIB subunit): involved in, TAS PMID:8943358; IBA
- CRCP (CGRP receptor component): involved in, IDA PMID:12482973; IDA PMID:33558764
- GTF3A (general transcription factor IIIA): involved in, TAS PMID:7789179; TAS PMID:8063702
- GTF3C1 (general transcription factor IIIC subunit 1): involved in, IC PMID:17409385
- GTF3C2 (general transcription factor IIIC subunit 2): involved in, IDA PMID:17409385
- GTF3C3 (general transcription factor IIIC subunit 3): involved in, IC PMID:17409385; IEA
- GTF3C4 (general transcription factor IIIC subunit 4): involved in, IC PMID:17409385
- GTF3C5 (general transcription factor IIIC subunit 5): involved in, IC PMID:17409385
- GTF3C6 (general transcription factor IIIC subunit 6): involved in, IDA PMID:17409385; IEA; IBA
- IVNS1ABP (influenza virus NS1A binding protein): involved in, TAS PMID:9696811
- POLR1C (RNA polymerase I and III subunit C): involved in, IDA PMID:33558764
- POLR1D (RNA polymerase I and III subunit D): involved in, IDA PMID:33558764; IBA
- POLR2E (RNA polymerase II, I and III subunit E): involved in, IDA PMID:33558764
- POLR2F (RNA polymerase II, I and III subunit F): involved in, IDA PMID:33558764
- POLR2H (RNA polymerase II, I and III subunit H): involved in, IDA PMID:33558764
- POLR2K (RNA polymerase II, I and III subunit K): involved in, IDA PMID:33558764; TAS PMID:7651387
- POLR2L (RNA polymerase II, I and III subunit L): involved in, IDA PMID:33558764
- POLR3A (RNA polymerase III subunit A): involved in, IDA PMID:33558764
- POLR3B (RNA polymerase III subunit B): involved in, IDA PMID:33558764
- POLR3C (RNA polymerase III subunit C): involved in, IDA PMID:33558764
- POLR3D (RNA polymerase III subunit D): involved in, IDA PMID:33558764; IEA
- POLR3E (RNA polymerase III subunit E): involved in, IDA PMID:33558764
- POLR3F (RNA polymerase III subunit F): involved in, IDA PMID:33558764; IEA
- POLR3G (RNA polymerase III subunit G): involved in, IDA PMID:20154270; IDA PMID:33558764; IEA
- POLR3GL (RNA polymerase III subunit GL): involved in, IDA PMID:20154270; IEA
- POLR3H (RNA polymerase III subunit H): involved in, IDA PMID:12391170; IDA PMID:33558764
- POLR3K (RNA polymerase III subunit K): involved in, IDA PMID:33558764; TAS PMID:9869639
- RO60 (Ro60, Y RNA binding protein): involved in, TAS PMID:3200833
- SNAPC2 (small nuclear RNA activating complex polypeptide 2): involved in, TAS PMID:8524284
- SNAPC3 (small nuclear RNA activating complex polypeptide 3): involved in, TAS PMID:7715707
- TBP (TATA-box binding protein): acts upstream of or within, IDA PMID:9027316 | involved in, IMP PMID:26638071
- ZNF345 (zinc finger protein 345): involved in, TAS PMID:9278146

Complexes and other annotated entities (2):
- General transcription factor TFIII3B complex, BRF2 variant: involved in, IEA
- DNA-directed RNA polymerase III complex, POLR3G variant: involved in, IDA PMID:33335104; IDA PMID:33558764

Further genes annotated to more specific terms (8):
ZC3H8, SNAPC5, ICE2, ELL, BDP1, ICE1, SNAPC4, SNAPC1

Identifier: GO:0006383
Synonyms: transcription from Pol III promoter; transcription from RNA polymerase III promoter
Parent terms: is a DNA-templated transcription
Child terms with annotated genes: transcription initiation at RNA polymerase III promoter (26); termination of RNA polymerase III transcription (17); 5S class rRNA transcription by RNA polymerase III (6); snRNA transcription by RNA polymerase III (10); tRNA transcription by RNA polymerase III (11)
